ZHX2 (zinc fingers and homeoboxes 2)
Homo sapiens, RegNetwork

Targets (4):
AFP, CCNA2, CCNE1, HNF1A
